Organism: Drosophila melanogaster
Source: Gene Ontology annotations
Aspect: molecular function
Evidence codes: IBA biological aspect of ancestor; IDA direct assay; IEA electronic annotation; IMP mutant phenotype

Genes annotated directly (2):
- CG34451 (uncharacterized protein): enables, IBA
- C1GalTA (Core 1 Galactosyltransferase A): enables, IMP PMID:18824562; IDA PMID:18985719; IDA PMID:35504880; IDA PMID:40819511; 3 more

Genes annotated directly: enables, IEA; IBA (9):
- CG8708 (uncharacterized protein)
- CG34452 (uncharacterized protein)
- CG34056 (uncharacterized protein)
- CG3119 (uncharacterized protein)
- CG18558 (uncharacterized protein)
- CG2983 (uncharacterized protein)
- CG34057 (uncharacterized protein)
- CG2975 (uncharacterized protein)
- tgy (twiggy)

GO term: N-acetylgalactosaminide beta-1,3-galactosyltransferase activity
Catalysis of the reaction: an N-acetyl-alpha-D-galactosaminyl derivative + UDP-alpha-D-galactose = a beta-D-galactosyl-(1->3)-N-acetyl-alpha-D-galactosaminyl derivative + UDP + H+.
Identifier: GO:0016263
Synonyms: glycoprotein-N-acetylgalactosamine 3-beta-galactosyltransferase activity
Parent terms: is a UDP-galactosyltransferase activity; is a beta-1,3-galactosyltransferase activity; is a catalytic activity, acting on a glycoprotein
